# response to copper ion (GO:0046688)

Organism: Homo sapiens
Source: miEAA, GO Annotations indirect mature

microRNAs (53):
- hsa-miR-181a-5p
- hsa-miR-4507
- hsa-miR-216a-3p
- hsa-miR-98-5p
- hsa-miR-142-3p
- hsa-miR-335-5p
- hsa-miR-6865-5p
- hsa-miR-3691-3p
- hsa-miR-222-3p
- hsa-miR-218-5p
- hsa-miR-92a-1-5p
- hsa-miR-1297
- hsa-miR-3940-5p
- hsa-miR-595
- hsa-miR-26a-5p
- hsa-miR-128-3p
- hsa-miR-30e-5p
- hsa-miR-30a-5p
- hsa-miR-29b-3p
- hsa-miR-4679
- hsa-miR-615-3p
- hsa-miR-6815-5p
- hsa-miR-511-3p
- hsa-miR-6793-5p
- hsa-miR-27b-3p
- hsa-miR-29b-2-5p
- hsa-miR-194-3p
- hsa-miR-30d-5p
- hsa-miR-7160-5p
- hsa-miR-7162-3p
- hsa-miR-181d-5p
- hsa-miR-4677-3p
- hsa-miR-181b-5p
- hsa-miR-498-5p
- hsa-miR-4465
- hsa-miR-4671-5p
- hsa-miR-26b-5p
- hsa-miR-410-5p
- hsa-miR-122-5p
- hsa-miR-27a-3p
- hsa-miR-6134
- hsa-miR-30b-5p
- hsa-miR-192-5p
- hsa-miR-4257
- hsa-miR-3681-3p
- hsa-miR-376a-5p
- hsa-miR-4760-5p
- hsa-miR-191-5p
- hsa-miR-8061
- hsa-miR-30c-5p
- hsa-miR-181c-5p
- hsa-miR-5697
- hsa-miR-616-5p
